Organism: Homo sapiens
Source: miEAA, GO Annotations indirect mature

microRNAs (123):
hsa-let-7a-3p, hsa-let-7b-3p, hsa-let-7f-1-3p, hsa-let-7f-2-3p, hsa-miR-1-3p, hsa-miR-101-3p, hsa-miR-106a-5p, hsa-miR-106b-5p, hsa-miR-1185-1-3p, hsa-miR-1185-2-3p, hsa-miR-1224-3p, hsa-miR-1231, hsa-miR-1234-3p, hsa-miR-1246, hsa-miR-1250-3p, hsa-miR-1343-3p, hsa-miR-142-5p, hsa-miR-145-5p, hsa-miR-150-5p, hsa-miR-153-5p, hsa-miR-155-5p, hsa-miR-15a-5p, hsa-miR-16-5p, hsa-miR-17-5p, hsa-miR-183-5p,
hsa-miR-186-3p, hsa-miR-18a-3p, hsa-miR-1913, hsa-miR-192-5p, hsa-miR-193b-3p, hsa-miR-196b-5p, hsa-miR-20a-5p, hsa-miR-20b-5p, hsa-miR-21-5p, hsa-miR-215-5p, hsa-miR-216b-3p, hsa-miR-23a-5p, hsa-miR-23b-3p, hsa-miR-23b-5p, hsa-miR-26a-5p, hsa-miR-300, hsa-miR-302a-3p, hsa-miR-302b-3p, hsa-miR-302c-3p, hsa-miR-302d-3p, hsa-miR-302e, hsa-miR-3120-5p, hsa-miR-3159, hsa-miR-3163, hsa-miR-3179,
hsa-miR-3182, hsa-miR-324-3p, hsa-miR-324-5p, hsa-miR-326, hsa-miR-33a-3p, hsa-miR-345-5p, hsa-miR-3686, hsa-miR-372-3p, hsa-miR-373-3p, hsa-miR-381-3p, hsa-miR-383-5p, hsa-miR-409-3p, hsa-miR-4288, hsa-miR-4318, hsa-miR-4427, hsa-miR-4475, hsa-miR-4635, hsa-miR-4659a-3p, hsa-miR-4659b-3p, hsa-miR-4666a-3p, hsa-miR-4680-3p, hsa-miR-4693-5p, hsa-miR-4735-5p, hsa-miR-4742-3p, hsa-miR-4743-3p,
hsa-miR-4753-3p, hsa-miR-4768-5p, hsa-miR-4775, hsa-miR-4789-5p, hsa-miR-484, hsa-miR-498-5p, hsa-miR-5187-3p, hsa-miR-519d-3p, hsa-miR-520a-3p, hsa-miR-520b-3p, hsa-miR-520c-3p, hsa-miR-520d-3p, hsa-miR-520e-3p, hsa-miR-520g-3p, hsa-miR-520h, hsa-miR-526b-3p, hsa-miR-548at-5p, hsa-miR-548u, hsa-miR-5590-3p, hsa-miR-561-3p, hsa-miR-5694, hsa-miR-590-3p, hsa-miR-6126, hsa-miR-615-3p, hsa-miR-632,
hsa-miR-6742-3p, hsa-miR-6755-3p, hsa-miR-6783-3p, hsa-miR-6787-3p, hsa-miR-6809-3p, hsa-miR-6833-3p, hsa-miR-6852-5p, hsa-miR-6864-5p, hsa-miR-6872-3p, hsa-miR-6888-3p, hsa-miR-7-5p, hsa-miR-7107-5p, hsa-miR-7111-3p, hsa-miR-7161-5p, hsa-miR-7515, hsa-miR-7849-3p, hsa-miR-8087, hsa-miR-877-3p, hsa-miR-892a, hsa-miR-92b-3p, hsa-miR-93-5p, hsa-miR-939-3p, hsa-miR-98-3p

microRNA set: guanine/thymine mispair binding (GO:0032137)
